# GBGT1

Organism: Homo sapiens
Source: miEAA, NPInter mature

microRNAs (21):
- hsa-miR-324-3p
- hsa-miR-4288
- hsa-miR-639
- hsa-miR-1539
- hsa-miR-34c-3p
- hsa-miR-34a-3p
- hsa-miR-367-3p
- hsa-miR-632
- hsa-miR-4261
- hsa-miR-1913
- hsa-miR-1292-5p
- hsa-miR-34b-3p
- hsa-miR-449a
- hsa-miR-449c-3p
- hsa-miR-626
- hsa-miR-191-3p
- hsa-miR-663a
- hsa-miR-346
- hsa-miR-1908-5p
- hsa-miR-744-3p
- hsa-miR-449b-3p
